GO term: glutamate decarboxylase activity
Species: Escherichia coli K-12
Database: Gene Ontology annotations
Description: Catalysis of the reaction: L-glutamate = 4-aminobutanoate + CO2.
Identifier: GO:0004351
Parent terms: is a carboxy-lyase activity
Aspect: molecular function
Evidence codes: IBA biological aspect of ancestor; IDA direct assay; IEA electronic annotation

Genes annotated directly (2):
- gadA (glutamate decarboxylase A): enables, IDA PMID:8954890; IEA; IBA
- gadB (glutamate decarboxylase B): enables, IDA PMID:8954890; IEA; IBA
